Organism: Homo sapiens
Source: Harmonizome dataset ENCODE Transcription Factor Binding Site Profiles
Set type: transcription factor binding site profile
Association: gene-transcription factor binding site profile associations by binding of transcription factor near transcription start site of gene in cell line
Measurement: transcription factor DNA-binding by ChIP-seq

Genes (1312):
MRPL46 TMBIM4 PDLIM7 KCNK2 NEK7 SEC62 WRNIP1 NOL11 LOC100128164 RAD23B KNDC1 GPR153 MIR130B ASB13 RAB2A NAT8 SLEAR MIR3926-1 PRRC1 WASL CAPS2 C1QTNF6 RC3H2 SPRED1 ZMYM4
FHIP2A MIR4503 PNPLA2 ZNF429 ARMC6 CSTF1 GBE1 SSR4P1 ATP2B4 MED28 SIX1 GADD45A ACTB AARS1 IRF2BP1 PGAP1 SACK1A MYLK3 SHC3 TOPORS PCBP2 HSD17B11 MESP2 SKIC8 CXADR
MAGT1 TRIB1 SLC25A33 ESCO1 SLC23A2 HIPK3 NUP35 HNRNPA3 LINC00313 GIN1 CEP20 MPG STAT6 IL1RAP ADK GTSF1L IFIT1 DAP ANLN NDFIP1 DLX1 MIR762 LOC100289230 GRHL2 PDSS1
SLC7A1 KLHL5 KLHL40 CATSPERD MIR3651 FAM241A XRN2 MYO9A PPP1R15B B3GAT3 TXNDC12 PANK1 MIF4GD PAFAH2 PRICKLE1 NDUFS4 PRR23C FANCB EEF1A1 FBXL18 PCDHGB4 TRMT44 ZMAT1 KAAG1 BSN
LOC100270746 DDX5 MELTF E4F1 RPSA2 MAP1LC3B DUSP23 RPS24 PRDX4 ASCL2 DNM1L H2AC6 VAMP8 AP1S1 HNRNPU TRIP10 TRIM56 SYTL5 ARMC12 CDC40 HOXB4 SLC16A9 CIPC SCMH1 ACOX2
MALAT1 MAP3K12 SLC25A28 MIR200C ACTN1 NCCRP1 PNN SETD7 CTBP2 CCNK ABCC11 LUC7L2 ALG3 GTPBP2 STEAP4 RAN ZNF14 NRAD1 MIR3671 LOC285847 RPA3 MSANTD3-TMEFF1 PLAC1 MDH1 LOC256880
ACAP3 PLPP6 PHC3 NISCH ARPC1B ARIH2OS AP3B2 EAF2 C1orf174 RDH11 ABT1 UBAC2 PTGER4 IGFLR1 MORF4L2 ERI1 UXS1 GPRC5C CCNL1 C9orf163 HOXD11 STAU2 MIR2110 NSMCE2 RBM39
ATF6 TRPM2 ATG7 KDM7A RDX SNORA27 PLCXD1 BLOC1S3 SLC9C1 LOC100506746 FAM169A CCNP MNT BCL7C PPL C15orf61 MON1A PUSL1 PTPN12 ABHD11 NMI ZNF222 ETF1 CCDC9B MAP3K5
PRDX6 C4orf46 SLC9B1 ANXA1 PNP CRISP3 ADAR ARHGAP24 SLC51B LGR5 DNAJC19 TTC19 GM2A BRINP3 HNRNPF SNX21 MIR548H2 CALCOCO2 ABCA12 NR1H2 TMEM9 ROCK2 PIP5K1A CFLAR S100A8
BPIFA4P CALHM5 PMM1 HACD1 ADAM9 TRIB3 IARS1 OGT MRC2 MACC1 ENC1 HERPUD1 MIR301B DBI BRD4 DPYD LONRF3 EIF4EBP2 ABLIM2 SERINC4 MIR3936 HINT3 RNASE7 XBP1 ZNF598
SUGP2 TMEM114 NRDC SGPP2 CHAC1 CANX HAL BTG1 CCDC186 USP3 YARS1 CHEK1 DDX59 DYNC2H1 ARID3A MYF6 HSPB8 MON1B DYSF COQ7 UBE2E1 PLD1 VPS50 GGCT FBXO16
HOOK2 ZBED3 TMEM140 DRC12 PLEKHH3 MYH9 PREPL PLEKHF2 GPR108 CDKL4 ZNF711 SDHAF1 RNF149 ACP3 RPIA SMAD7 ZNF575 DTL ADARB1 ZMAT2 IDH3A PA2G4P4 SUPT7L ODAM SOS2
ZNF444 LOC286190 SCLT1 SH2D3A RIOX2 NR2F2 ANKRD22 ARL8B SCIN NAB2 IPMK NFE2L2 CLPB BLNK SEMA3C CDC7 ADAM8 SPRY4 TOM1L2 TRPM7 LOC284648 LY6D SEC23A MOSPD2 PDS5A
TESK2 PGAP2 DNASE1L3 SMIM14 MRPS15 CNOT8 DOCK5 EXT1 STMP1 DHRS4L1 LOC643441 PATJ CCDC47 ZNHIT2 NEAT1 ANP32A OLMALINC ACOX3 C1orf226 MARS1 PLRG1 CHST10 ZNF221 P2RY8 MDP1
IER3 SUMF2 SIT1 TRUB1 ECE2 GMEB2 HSPA9 COX18 CCDC174 CLOCK CYBRD1 NCR3LG1 CISD1 DNAJC16 TSPAN5 RUVBL1 ARIH2 PTPA ING3 ETFDH SLC7A11 FMN1 SNORD45B DAGLB SCARNA27
MIR1908 RNF7 RPS10P7 DCTN6 HMGN4 BKGD DSCAM-AS1 RAB5B NAA30 SLC15A2 C6orf132 SNORA74B XRCC4 SRI CA8 PNLIPRP3 HNMT DDX27 CD55 MIR4257 EEF1AKMT1 PLEKHG2 DUSP1 ST3GAL1 H3C8
SPR PTPN11 ACTR2 AREL1 CEACAM6 CXCL2 TENT5B NDUFA12 ABCD3 UBE2I HEATR5B WWTR1-AS1 TMEM167A SLC40A1 DUSP6 BLTP3A PYCR2 H1-6 LOC643802 MIR759 CLDN22 PSME4 EIF5B AATF METTL14
SUCLG1 ZBTB10 IGFBP4 GSC ZNF766 DMAC2 IL22RA2 AFF1 ADGRG1 RSPO1 METTL9 VPS45 RPL24 VTRNA1-2 OPN3 SH3BP2 MT1B APOLD1 CFAP74 SPI1 ATP5IF1 CUEDC1 DSP DDX21 MIR3193
WDR74 P4HTM NDUFS5 SLC25A20 COA5 RABEPK CLDN12 TMEM154 ABHD12B RABIF RSL24D1 TMEM150B CTCF PEX16 PCF11 TEX14 TMEM267 S100A9 C19orf48P IRX5 ORC1 ADAT2 C4orf36 PDE3B HOXC13
CHRNA1 MIR4472-2 SMAD6 SLC25A29 PCDHA7 RGL3 RSRP1 SLC7A2 UBAP1 UNC50 DHPS MIR1206 CTTNBP2NL IMPDH2 DDRGK1 DCAF4 E2F2 VWC2L MIR933 DDIT4 FAP HAUS6 UBN2 CAPN8 CASP4
NFX1 SLC27A4 ALG8 UBB MINDY4 NCOA3 ZNF641 FBXO27 KMT5C EBPL HBS1L HINT1 CHD2 KDM2A MATCAP2 HNRNPH1 IL17RA HDAC5 FRYL HBP1 MAEL MIR4269 ERVMER34-1 RNF114 ANG
HMBS PACRG CFP ARNT IL6R CD248 EVPLL ZNF638 STC2 GPX8 SETD3 SNX12 IQCB1 ARID4A PRKN ASCC3 REXO4 SLC41A3 SECISBP2 NAALADL2 ANKRD11 TM4SF4 KLLN CNIH4 ZNF736
LINC00862 IRF2 LRIF1 VMP1 FBXO48 ZNF280A LOC100287042 ZNF595 KIF14 DGUOK DTWD1 SGPP1 C4BPA ASAH1 CTTN ANKRD13D EBLN1 PALMD NADK2 LINC00111 RORC SEPHS2 ADGRF4 LOC653160 MIR345
WDR7 ANKRD1 RFX2 IFT122 HSPA8 H2AC11 MAP1LC3B2 MIR4423 FMC1 FDXR RPRD2 NDUFA1 SREK1 RRAGB PLCB1 SFR1 CATSPERZ PRLR KIF20A HNRNPA1L2 HTR7 LONP1 PSMA1 TMEM168 MIR365A
SLC2A4RG ABHD13 CUL2 SMAD1 LINC00479 GPATCH3 LCN2 MAP2K3 NRK PRPF38A PPIG RIN2 CCNB1IP1 PPARD RHOQ TARBP2 PBX1 FZD5 CDCP2 OCEL1 ASS1 ULBP1 DRAM1 MIR602 ATXN1L
NARS1 RNASE4 N4BP3 WASHC5 OSMR CDC123 PYCR1 H2AC20 OGDH SIGLEC5 H2AC25 CFAP418 LDLRAD1 TTC22 STC1 FMO9P MEIS1 MIR4648 DUSP16 CTF1 DNAJC12 DKC1 KANSL1L ABHD5 ZBTB44
SIN3A GOT2 SAT1 OAZ1 SLC5A6 ZGRF1 EIF1 PIWIL3 LINC00254 ANP32B PEX3 PHGDH PPP1R12B ATP5MC2 MIR3190 H4C4 MIR4505 MC3R B3GNT6 PATL1 TMEM205 NPHP3 SHTN1 FAM234B FNIP1
COX20 INTS7 DCUN1D3 FLJ37201 ZNF706 CCDC30 SYCN ZNF22-AS1 SYNGR3 NPY1R CCDC9 IWS1 RAB7A MLH1 BEST1 PRSS22 HMOX1 MRPL3 LINC02908 ATF2 SHISA9 LMBR1L TMED5 EPS8 SPAST
ZNF718 COL12A1 JUP C11orf71 WDR93 BIN2 DHCR24 GOLGA5 GSDMC CASP9 SEC61G PTHLH TOR1AIP2 RAD51C FNBP4 TIMM44 ANXA3 EIF4H ADAP1 POLD3 RGMB ACTL7A PDAP1 TRIQK FADS1
CDC42SE1 SLC9A1 TAF1D FBXO32 TSPYL4 NSDHL APBB2 JADE3 DIRAS3 SPTSSB C4orf33 SNORA50C PTEN FPGS COQ5 LGALSL MAPK10 NFKBIA JPH2 RAB3IP PRSS41 UBR1 ABCF2 COX6A1 RAB20
CLDN24 RBBP8NL DLEU1 BDP1 H2AZ1 NUP98 ADAM28 GPAT3 KIF20B PHACTR3 DLX4 H2AC16 SNX24 SNORD58C CLGN NCOA7 CERS4 ADGRG6 CCNG2 CCDC159 SOAT1 FNTA MIS18BP1 H2AC19 FLOT2
TCN1 CHCHD5 ZFAND3 KRTAP3-2 CDC42EP1 ALPK1 USP6NL ODF2 RABGEF1 ENTPD4 H2AC21 PGC CTR9 PFN1 H2AC13 GPR180 ACSL3 LINC00112 H2BC4 GREB1 RARA LINC02870 MT1F ARHGAP11A TNNC1
RPS3A DTD2 MLLT11 ABCG1 POC1A SYNCRIP ZNF750 CLIC4 EPM2AIP1 GPX4 EIF4A1 CHMP1B AGR2 GNMT KRTAP3-1 B3GLCT TSPAN33 DHCR7 TINAGL1 LOC100506023 FOXJ3 PCK2 H2BC13 PGLYRP4 C10orf67
ZBTB24 FAM219B TM2D2 USP1 H2BC26 VHL H2AJ FTL TRMT10B PPIF TDRD10 SEC16A H3C12 ZNF22 PGK1 EIF2S2 BFAR FSTL1 PERP TPM3 COTL1 C17orf58 LGALS8 MEST RSU1
TSFM SPPL2A LIN37 NDUFS7 RBM4 GARS1 FAM234A ZHX2 YPEL5 ITGB2 UBXN10 FNBP1L S100A14 ZC3H12C ACSS2 CETN2 MYL6 UBE2L6 VBP1 LONRF1 CBX4 ATP6V0E1 DDX60L ZNF571 C18orf63
SOCS2 CITED1 ZSWIM7 CYB5A RASAL1 LINC01555 SLC45A4 KLF6 SNORA11B SH2B2 RAB5A FAM227B ETV6 H3C4 SOD2 AKTIP FUT2BP H2AC7 CEP70 TSEN15 NIM1K CARS1 OTUD5 ATF7 YME1L1
ELP3 CDC42BPA C5orf46 NXT2 HJV HYPK CTSD APBB1IP BBOX1 CRNDE XRN1 GPATCH11 DXO TPT1 BSN-DT DCUN1D5 WBP4 KIF18B UBQLN1 FST NBR2 RNU6ATAC SLC24A3 TNFRSF1A CACNG4
FUT3 MIR4757 PTPRG PIWIL2 POLQ PRR13 TPRA1 SNAI2 CDC42SE2 ALG10 ISG20 ARID5B LRATD2 CEBPB AGXT G3BP1 APRT VNN3P MDM4 TFF1 LCMT1 OLR1 RAB33B LTBR PTENP1
CLN3 S100PBP UBE2F-SCLY HMG20A MIR554 MTHFD1L KLHL12 MTF1 MIR4253 ZNF230 CEP95 MTO1 LOC647323 GPLD1 TNRC18 MAL2 UAP1 TIGD2 CDC16 RCC2 SH3GL1 JAGN1 PMPCB AP3M1 IGF2-AS
DRC3 PSMB5 NCEH1 SARS1 NFIL3 PRRG4 H3-4 MIR3926-2 RUNX1-IT1 PSMB4 ARMC5 MIR3191 TLCD4-RWDD3 GLS2 AURKA ASNSD1 C5AR1 MIR4325 TRIM33 TPD52L2 ATP5MG SEC11A TCF12 TIMM10 N4BP2L2
INCENP TNPO2 H2BC7 C1RL-AS1 LIG4 TRAPPC5 MAP3K8 STT3B ZNF114 FRAS1 JUNB PEX11A HDLBP TLR6 SULT2B1 GOLT1A TTC39B MAP4 RBL2 MYOM1 YBX3 SNX27 RRBP1 TMEM33 DENND1B
KCNK1 SYBU FCF1 C1RL PTP4A2 LPAR2 SLC23A1 RALGAPA2 ADIPOR1 BUD31 CAMK2D DLEU2 SNORD104 HELZ TRAPPC6A FBXO31 SCARNA2 ALG13 AFG2B CYP3A43 USP36 LSM14A BCL6 DBP SLF2
CIB1 NMRAL2P PSMG3 BMS1P4 CSRP1 PPM1B C2orf76 ME1 TFAP2A C18orf32 ZNF44 AIG1 S100P SFTPD XRCC5 SLC35A1 TBC1D13 USP43 TOMM5 OSBPL1A SALL4 TUBA1A PLXDC2 DHRS7 ATRAID
UBAC2-AS1 HHIPL2 RAB5IF RNU4ATAC GBP2 BCAP29 NDRG1 DNAJB11 GGNBP2 HDAC4 LMNB1 MIR548H4 SH3RF1 PLXNB1 LEO1 TMEM14B CCL20 MARCHF10 JDP2 POFUT3 LYPD3 S100A12 BRCA1 H2AZ2 SLC4A1AP
UGP2 NUDT5 HDGF CHMP4C LRRC61 PHLPP1 HAS2-AS1 AGA FAM151B SNORA48 CRAT NPHP3-ACAD11 ZHX1 BRD8 CCDC18 PEAK1 PLEKHA1 PHPT1 MIR21 UBE2J1 RNF39 HPGDS MASTL MIR623 NUDT16L2P
H2BC10 PTP4A1 TBL1X LARP7 TXLNG TMEM14C LOC145783 FMO4 LOC153684 EID1 ADRM1 AASDH RLIG1 DPY30 SLPI IMPA2 DHX30 KLHL24 UBE2F PPP6R1 CNOT12 ZNF148 SERPINA3 SMARCAD1 SLTM
BTF3L4 MREG ALG1L1P MMP19 MYORG TXNDC9 PEX13 WASF1 PTTG1IP HDAC11 LOC100130880 RNF145 PARP1 SET CLTB IDH1 ACE2 PLEKHA7 MRPS30 RNF44 HEPACAM2 MIR141 PDCD4 RPL13AP5 KNL1
LONP2 ASNS RAB39B TESK1 GHITM CSDE1 LDHA SNORA84 LZTFL1 ANXA2R RNF113A HABP2 CDYL MIR1539 PARP8 SMG8 NFIB ISL2 SELENBP1 SERPINB8 GMCL1 HMGCLL1 CHAF1A TTC14 MAD2L1BP
PLA2G4B RPL13A LINC00469 PTRH2 LOC148709 EIF2S3 MRPL44 RNF43 TBCCD1 NTNG1 CAST IGSF9 NAT8B DDX42 HGSNAT GDPGP1 SNORD19 LRRC37A3 WHAMM BHLHE40 EIF5A2 MIR4256 SHE RPL26 ZNF155
RIPK2 PRR15 H2BC11 NPHP3-AS1 TSPAN31 DEFB1 HERPUD2 KRT34 MTHFD2 KPNA7 TBC1D9 RUBCN TARS1 GABARAPL2 HOXA5 NUMB HNRNPC CLCN4 PSMA3-AS1 SEPTIN2 ARL15 GOT1 XPOT H2BC21 CAMK2G
DNA2 PCBP1-AS1 MOB2 MYO10 STAT3 B4GALT1 SLC38A1 TPD52L1 NADK TCF3 RHCG RHBDD2 LYRM1 MIDEAS SESTD1 SPINK7 PACRGL ABCC3 COQ10B GRB10 MBD4 BAZ2B STK40 MARK1 PIP4P1
CBS PCNX4 PCBP1 SLC7A6 PUS10 KMT5A STAT1 MED30 MRPS11 MIB1 LAMTOR4 DDI2 MIR3650 EFNA1 ANKRD10 CARD9 DDIT3 APLF RBM45 ATP2C2 RBM7 LINC00189 ZC3H11D ALDH3B1 WDPCP
SENP7 GABRA5 CAMKMT OSGIN2 CENPU MIR4698 SLC35D1 CEP162 SLC11A2 KRTDAP PCDHA11 CAMP

Gene list: CEBPB_MCF-7_hg19_2
